# cfa-miR-8862

Organism: Canis lupus familiaris
Source: miRDB v6.0
Method: targets predicted by MirTarget, scored from 50 to 100; a score above 80 is most likely real

Predicted targets, score 80 to 90 (40):
- ABCC3 (ATP binding cassette subfamily C member 3)
- ABR (ABR activator of RhoGEF and GTPase)
- ARHGEF9 (Cdc42 guanine nucleotide exchange factor 9)
- ARL2 (ADP ribosylation factor like GTPase 2)
- CAPS (calcyphosine)
- CCDC3 (coiled-coil domain containing 3)
- CDC42SE2 (CDC42 small effector 2)
- CHRM1 (cholinergic receptor muscarinic 1)
- CIAPIN1 (cytokine induced apoptosis inhibitor 1)
- CILK1 (ciliogenesis associated kinase 1)
- CREB3L1 (cAMP responsive element binding protein 3 like 1)
- CYP8B1 (cytochrome P450 family 8 subfamily B member 1)
- DMAC2 (distal membrane arm assembly component 2)
- EIF3J (eukaryotic translation initiation factor 3 subunit J)
- GNG7 (G protein subunit gamma 7)
- HMCES (5-hydroxymethylcytosine binding, ES cell specific)
- ILF3 (interleukin enhancer binding factor 3)
- LCP1 (lymphocyte cytosolic protein 1)
- LOC119863892 (T-cell surface glycoprotein CD1a-like)
- LOC610578 (up-regulator of cell proliferation)
- MARCHF6 (membrane associated ring-CH-type finger 6)
- MX2 (MX dynamin like GTPase 2)
- NFASC (neurofascin)
- PARP8 (poly(ADP-ribose) polymerase family member 8)
- PDIK1L (PDLIM1 interacting kinase 1 like)
- PHKG1 (phosphorylase kinase catalytic subunit gamma 1)
- PIGH (phosphatidylinositol glycan anchor biosynthesis class H)
- PODXL (podocalyxin like)
- RELT (RELT TNF receptor)
- SEMA4C (semaphorin 4C)
- SEPTIN5 (septin 5)
- STAC (SH3 and cysteine rich domain)
- TM6SF1 (transmembrane 6 superfamily member 1)
- TMEM231 (transmembrane protein 231)
- TSLIG3A (tRNA splicing ligase complex subunit 3A)
- TWIST2 (twist family bHLH transcription factor 2)
- USP3 (ubiquitin specific peptidase 3)
- VEZF1 (vascular endothelial zinc finger 1)
- WDR82 (WD repeat domain 82)
- ZBED2 (zinc finger BED-type containing 2)

Predicted targets, score 90 to 100 (9):
- MAP3K3 (mitogen-activated protein kinase kinase kinase 3)
- VCPKMT (valosin containing protein lysine methyltransferase)
- TUB (TUB bipartite transcription factor)
- CDCP1 (CUB domain containing protein 1)
- FGF14 (fibroblast growth factor 14)
- PKIA (cAMP-dependent protein kinase inhibitor alpha)
- NUDCD2 (NudC domain containing 2)
- SPINDOC (spindlin interactor and repressor of chromatin binding)
- FANCE (FA complementation group E)

Transcript models since retired from RefSeq, score 80 or more (87):
XM_014116683, XM_014118027, XM_005619278, XM_005633627, XM_014111696, XM_014121145, XM_014116827, XM_535771, XM_542656, XM_005627035, XM_014122706, XM_014114587, XM_547295, XM_005627255, XM_005632083, XM_014116825, XM_014106574, XM_542771, XM_014106575, XM_014115848, XM_014121143, XM_014112117, XM_005620673, XM_547148, XM_005627478,
XM_005633535, XM_014106363, XM_005618242, XM_005618243, XM_005638498, XM_014115832, XM_014106576, XM_005634371, XM_014109390, XM_014121144, XM_005616224, XM_014116681, XM_014122705, XM_005627039, XM_005632641, XM_005629619, XM_005627037, XM_005616225, XM_014106364, XM_014116684, XM_005634372, XM_005633884, XM_005627034, XM_003435662, XM_014115833,
XM_014121146, XM_005638062, XM_541742, XM_005616019, XM_005634374, XM_005641505, XM_014122704, XM_005627256, XM_005638060, XM_005634376, XM_005642296, XM_014115837, XM_005632084, XM_014116826, XM_014106793, XM_014115097, XM_005627476, XM_005639668, XM_543240, XM_014115847, XM_014118028, XM_014121142, XM_005626309, XM_014122557, XM_005633626,
XM_005616018, XM_014111141, XM_005633533, XM_005626308, XM_014114593, XM_014106577, XM_005616020, XM_005622209, XM_005632082, XM_014114589, XM_014122804, XM_014121580
